GO term: purine nucleobase transport
Species: Candida tropicalis MYA-3404
Database: Gene Ontology annotations
Description: The directed movement of purine bases, one of the two classes of nitrogen-containing ring compounds found in DNA and RNA, into, out of or within a cell, or between cells, by means of some agent such as a transporter or pore.
Identifier: GO:0006863
Synonyms: purine base transmembrane transport; purine base transport
Parent terms: is a nucleobase transport
Aspect: biological process
Evidence codes: IEA electronic annotation

Genes annotated directly (1):
- FCY21 (purine-cytosine permease): acts upstream of or within, IEA
